# negative regulation of amyloid precursor protein biosynthetic process

Organism: Caenorhabditis elegans
Source: Gene Ontology annotations
Aspect: biological process
Evidence codes: IBA biological aspect of ancestor

Any process that stops, prevents, or reduces the frequency, rate or extent of the chemical reactions and pathways resulting in the formation of amyloid precursor protein (APP), the precursor of amyloid-beta.

Genes annotated directly (1):
- itm-2 (Integral membrane protein 2): involved in, IBA

Identifier: GO:0042985
Synonyms: down regulation of amyloid precursor protein biosynthetic process; down-regulation of amyloid precursor protein biosynthetic process; downregulation of amyloid precursor protein biosynthetic process; negative regulation of amyloid precursor protein anabolism; negative regulation of amyloid precursor protein biosynthesis; negative regulation of amyloid precursor protein formation
Parent terms: is a negative regulation of glycoprotein biosynthetic process; is a regulation of amyloid precursor protein biosynthetic process
Regulates: negatively regulates amyloid precursor protein biosynthetic process
